microRNA set: regulation of cytoplasmic translation
Species: Homo sapiens
Database: miEAA, miRPathDB GO Biological process mature

microRNAs (1):
hsa-miR-125a-5p
